Organism: Mus musculus
Source: Alliance of Genome Resources curated wild-type expression
Aspect: anatomical structure

Genes expressed here (162):
- Abtb2 (ankyrin repeat and BTB domain containing 2): (TS23, RNA in situ) PMID:21267068
- Acsl6: (TS23, RNA in situ) PMID:21267068
- Arpp21 (cyclic AMP-regulated phosphoprotein, 21): (TS23, RNA in situ) PMID:21267068
- Arxes1: (TS23, RNA in situ) PMID:21267068
- Atp1a3: (TS17, RNA in situ) PMID:8203495
- B3galnt1: (TS23, RNA in situ) PMID:21267068
- B4galnt1: (TS23, RNA in situ) PMID:21267068
- Bach2: (TS23, RNA in situ) PMID:21267068
- Bkgd: (TS23, RNA in situ) PMID:21267068
- Bmerb1: (TS23, RNA in situ) PMID:21267068
- Btbd3: (TS23, RNA in situ) PMID:21267068
- Cacna2d2: (TS23, RNA in situ) PMID:21267068
- Calb2: (TS21, immunohistochemistry) PMID:22421355
- Cbfa2t3: (TS22, RNA in situ) PMID:19618476; (TS23, RNA in situ) PMID:19618476
- Ccl2: (TS23, RNA in situ) PMID:21267068
- Ccser1: (TS23, RNA in situ) PMID:21267068
- Cd47: (TS23, RNA in situ) PMID:21267068
- Celsr2: (TS20, RNA in situ) PMID:11850187
- Cend1 (cell cycle exit and neuronal differentiation 1): (TS23, RNA in situ) PMID:21267068
- Chst15: (TS23, RNA in situ) PMID:21267068
- Clip2: (TS23, RNA in situ) PMID:21267068
- Cntn1 (contactin 1): (TS23, RNA in situ) PMID:21267068
- Cx3cl1: (TS23, RNA in situ) PMID:21267068
- Dab1 (disabled 1): (TS23, RNA in situ) PMID:21267068
- Dcc: (TS23, RNA in situ) PMID:21267068
- Dcdc5: (TS23, RNA in situ) PMID:21267068
- Ddx17: (TS23, RNA in situ) PMID:21267068
- Dkc1: (TS24, RNA in situ) PMID:10903840
- Dmrta2: (TS22, RNA in situ) PMID:22923088
- Dnajc6: (TS23, RNA in situ) PMID:21267068
- Dner: (TS23, RNA in situ) PMID:21267068
- Dpf3: (TS23, RNA in situ) PMID:21267068
- Drd2: (TS19, RNA in situ) PMID:8601467
- Drd3: (TS19, RNA in situ) PMID:8601467
- Dynll2: (TS23, RNA in situ) PMID:21267068
- Ebf1: (TS23, RNA in situ) PMID:22421355
- Ebf2: (TS21, RNA in situ) PMID:22421355; (TS25, RNA in situ) PMID:22421355; 1 more
- Ebf3: (TS23, RNA in situ) PMID:22421355
- Efnb2: (TS22, immunohistochemistry) PMID:11306625
- Elfn1: (TS23, RNA in situ) PMID:21267068
- Eml6: (TS23, RNA in situ) PMID:21267068
- Epb41l1: (TS23, RNA in situ) PMID:21267068
- Fam114a2: (TS23, RNA in situ) PMID:21267068
- Fibcd1: (TS23, RNA in situ) PMID:21267068
- Gabra2: (TS23, RNA in situ) PMID:21267068
- Gabrg2: (TS23, RNA in situ) PMID:21267068
- Gad1: (TS23, RNA in situ) PMID:21267068
- Gap43: (TS17, RNA in situ) PMID:12106019; (TS17, immunohistochemistry) PMID:12106019
- Gnao1: (TS19, immunohistochemistry) PMID:8078103
- Gng7: (TS23, RNA in situ) PMID:21267068
- Gpr26: (TS23, RNA in situ) PMID:21267068
- Hcn3 (hyperpolarization-activated, cyclic nucleotide-gated K+ 3): (TS23, RNA in situ) PMID:21267068
- Hpca: (TS23, RNA in situ) PMID:21267068
- Ifi44l (interferon-induced protein 44 like): (TS23, RNA in situ) PMID:21267068
- Ina: (TS23, RNA in situ) PMID:7720210
- Ints10: (TS23, RNA in situ) PMID:21267068
- Itch: (TS23, RNA in situ) PMID:21267068
- Itsn1: (TS23, RNA in situ) PMID:21267068
- Jph4: (TS23, RNA in situ) PMID:21267068
- Kcnip1: (TS23, RNA in situ) PMID:21267068
- Kcnj12: (TS23, RNA in situ) PMID:21267068
- Kcnq3: (TS23, RNA in situ) PMID:21267068
- Kit: (TS22, RNA in situ) PMID:1699718; (TS25, RNA in situ) PMID:1699718
- Klhl8: (TS23, RNA in situ) PMID:21267068
- Lhx1: (TS19, RNA in situ) PMID:19923199; (TS21, RNA in situ) PMID:20589911
- Lhx5: (TS20, RNA in situ) PMID:20589911; (TS24, RNA in situ) PMID:20589911; 1 more
- Lhx9: (TS19, RNA in situ) PMID:19923199
- Lrrtm3: (TS23, RNA in situ) PMID:21267068
- Ly6h: (TS23, RNA in situ) PMID:21267068
- Map2 (microtubule-associated protein 2): (TS22, immunohistochemistry) PMID:12752375
- Map3k12: (TS23, RNA in situ) PMID:9010475
- Mapt: (TS23, RNA in situ) PMID:21267068
- Mef2c: (TS23, RNA in situ) PMID:21267068
- Met: (TS25, RNA in situ) PMID:8408200
- Mgll: (TS23, RNA in situ) PMID:21267068
- Mical3: (TS23, RNA in situ) PMID:21267068
- Mien1: (TS23, RNA in situ) PMID:21267068
- Mllt11: (TS19, RNA in situ) PMID:24839873; (TS19, immunohistochemistry) PMID:24839873
- Mmd2: (TS23, RNA in situ) PMID:21267068
- Mpdz: (TS23, RNA in situ) PMID:21267068
- Mpped1: (TS23, RNA in situ) PMID:21267068
- Mtmr7: (TS23, RNA in situ) PMID:21267068
- Naip1: (TS24, RNA in situ) PMID:11930148
- Nefl: (TS23, RNA in situ) PMID:21267068
- Nfil3: (TS23, RNA in situ) PMID:21267068
- Ngly1: (TS23, RNA in situ) PMID:21267068
- Nhlh2: (TS23, RNA in situ) PMID:21267068
- Ninj1: (TS23, RNA in situ) PMID:21267068
- Nmnat2 (nicotinamide nucleotide adenylyltransferase 2): (TS23, RNA in situ) PMID:21267068
- Notch1: (TS23, RNA in situ) PMID:7918097
- Notch2: (TS23, RNA in situ) PMID:7918097
- Notch3: (TS23, RNA in situ) PMID:7918097
- Npdc1: (TS23, RNA in situ) PMID:21267068
- Nrn1: (TS23, RNA in situ) PMID:21267068
- Ntrk2: (TS20, RNA in situ) PMID:18760367
- Nxph3: (TS23, RNA in situ) PMID:21267068
- Nyap1: (TS23, RNA in situ) PMID:21267068
- Olfm1: (TS23, RNA in situ) PMID:21267068
- Olig1: (TS23, RNA in situ) PMID:21267068
- Oprl1 (opioid receptor-like 1): (TS23, RNA in situ) PMID:21267068
- Osgin1: (TS23, RNA in situ) PMID:21267068
- Pla2g5: (TS23, RNA in situ) PMID:21267068
- Plce1: (TS22, immunohistochemistry) PMID:12752375
- Plch2 (phospholipase C, eta 2): (TS23, RNA in situ) PMID:21267068
- Plppr2: (TS23, RNA in situ) PMID:21267068
- Porcn: (TS23, RNA in situ) PMID:21267068
- Ppm1l: (TS19, knock-in reporter) PMID:27680501
- Prex1: (TS23, RNA in situ) PMID:21267068
- Psd4: (TS23, RNA in situ) PMID:21267068
- Psma3 (proteasome subunit alpha 3): (TS23, RNA in situ) PMID:21267068
- Ptpro: (TS23, RNA in situ) PMID:21267068
- Pxk: (TS23, RNA in situ) PMID:21267068
- Qtman: (TS23, RNA in situ) PMID:21267068
- Reln: (TS22, immunohistochemistry) PMID:22923088; (TS21, immunohistochemistry) PMID:22421355; 1 more
- Rftn1: (TS23, RNA in situ) PMID:21267068
- Rgma: (TS23, RNA in situ) PMID:21267068
- Rhbdl1: (TS23, RNA in situ) PMID:21267068
- Rit2: (TS23, RNA in situ) PMID:21267068
- Rnf182: (TS23, RNA in situ) PMID:21267068
- Rnf227: (TS23, RNA in situ) PMID:21267068
- Rnf8: (TS23, RNA in situ) PMID:21267068
- Rorb: (TS23, RNA in situ) PMID:21267068
- Scn3b: (TS23, RNA in situ) PMID:21267068
- Scrn1: (TS23, RNA in situ) PMID:21267068
- Sh3bp2: (TS23, RNA in situ) PMID:21267068
- Shtn1: (TS23, RNA in situ) PMID:21267068
- Slc16a1: (TS23, RNA in situ) PMID:21267068
- Slc17a6: (TS23, RNA in situ) PMID:21267068
- Slc22a12: (TS23, RNA in situ) PMID:21267068
- Slc35e4: (TS23, RNA in situ) PMID:21267068
- Slc7a10: (TS23, RNA in situ) PMID:21267068
- Slc7a4: (TS23, RNA in situ) PMID:21267068
- Slc8a1: (TS23, RNA in situ) PMID:21267068
- Slitrk2: (TS23, RNA in situ) PMID:21267068
- Snap91: (TS23, RNA in situ) PMID:21267068
- Snca: (TS17, immunohistochemistry) PMID:19885730
- Sorcs1: (TS23, RNA in situ) PMID:21267068
- Sorcs2: (TS19, RNA in situ) PMID:11165493
- Sox11: (TS20, RNA in situ) PMID:23483698
- Spef1: (TS23, RNA in situ) PMID:21267068
- Ssbp2: (TS23, RNA in situ) PMID:21267068
- St6galnac5: (TS23, RNA in situ) PMID:21267068
- Stxbp2: (TS23, RNA in situ) PMID:21267068
- Syngr3: (TS23, RNA in situ) PMID:21267068
- Synpr: (TS23, RNA in situ) PMID:21267068
- Syt1: (TS23, RNA in situ) PMID:21267068
- Thtpa: (TS23, RNA in situ) PMID:21267068
- Tia1: (TS24, RNA in situ) PMID:8759725
- Timm8b: (TS23, RNA in situ) PMID:21267068
- Tmem14c: (TS23, RNA in situ) PMID:21267068
- Tmem150c: (TS23, RNA in situ) PMID:21267068
- Tmem179: (TS23, RNA in situ) PMID:21267068
- Tmem35a: (TS23, RNA in situ) PMID:21267068
- Trp73: (TS21, immunohistochemistry) PMID:22421355; (TS23, RNA in situ) PMID:21267068
- Tubb3: (TS19, immunohistochemistry) PMID:24839873
- Tubg2: (TS23, RNA in situ) PMID:21267068
- Wasf3: (TS23, RNA in situ) PMID:21267068
- Washc5: (TS23, RNA in situ) PMID:21267068
- Zcchc12: (TS23, RNA in situ) PMID:21267068
- Zcchc18: (TS23, RNA in situ) PMID:21267068
- Zdhhc24: (TS23, RNA in situ) PMID:21267068
- Zfp52: (TS23, RNA in situ) PMID:21267068

Structure: telencephalon marginal layer
Identifier: EMAPA:16912
Parent terms: part of telencephalon
